hypogonadotropic hypogonadism 3 with or without anosmia
Rattus norvegicus, Rat Genome Database disease ontology annotations

A hypogonadotropic hypogonadism that has material basis in heterozygous mutation in the PROKR2 gene on chromosome 20p12, sometimes in association with mutation in another gene.

Identifier: DOID:0090092
Synonyms: HH3; PROKR2-RELATED CONDITION; PROKR2-RELATED DISORDERS
Parent terms: is a autosomal dominant disease; is a Kallmann syndrome
Evidence codes: ISO sequence orthology

Genes annotated directly (1):
- Prokr2 (prokineticin receptor 2): ISO from OMIM; ISO from ClinVar PMID:11259612
